Transcription factor: NFAT5 (nuclear factor of activated T cells 5)
Species: Homo sapiens
Database: ChEA3 tissue library, urinary
Content: genes co-expressed with the factor in samples of this tissue

Co-expressed genes (300):
KMT2C, ARID1B, TET2, AP000769.1, RAB11FIP1P1, SMG1, FRY, VPS13D, SLC68A2P, BAZ2B, ZNF808, INSYN2A, NF1, VPS13C, DGKH, USP34, BLTP1, SPG11, CHD9, ZNF846, RP11-420A21.1, RP11-274B21.1, AAK1, SMG1P1, ELK4,
MKLN1, BICRAL, WDFY3, ARFGEF1, NPAP1, ZNF292, LNPEP, OMG, INO80D, ARID2, KIAA1217, ZNF91, ZNF160, LONP2, INPP4B, RP11-332O19.2, REL, SAMD12, CCSER1, RP11-393I2.2, ACTR3C, HECTD2, USF3, ZNF528, RP11-255H23.2,
VPS13B, TULP4, BNIP3P25, LCOR, MSI2, DIP2C-AS1, BRAF, NDUFS5P1, ATOSA, BNIP3P26, RP1-37M3.8, RP11-351O1.4, MRTFB, NPAS2, DDX18P5, ASH1L, TNRC6B, FRYL, ZNF655, ZNF626, CHD2, TRERF1, EEF1DP3, CTNND1, TMC7,
RC3H1, ZFC3H1, MAPK10, ACP6, TSHZ2, SOS1, BRD10, UBN2, SYTL2, DNAAF9, RP5-1049G16.4, ZNF493, SYNRG, RBL2, MAML3, MARF1, SLC14A1, RABGAP1L, CACNA1D, KARS1P1, CRIPTOP5, LPP, CMYA5, ZNF586, SCAF11,
TIGD1, LRBA, SDR42E1, RP1-315G1.1, PUM2, ARAP2, ZNF439, RP11-188C12.2, ZNF75BP, AKAP11, RP11-22B10.3, MCTP2, PPFIBP2, ZNF321P, KMT2E, IKZF2, ETV6, BIRC6, BMPR2, RP11-351O1.3, HERC1, SPDYE16, TANC2, BNIP3P42, RALGAPB,
ZMYM2, USP31, LRRTM2, BNIP3P8, GS1-165B14.2, DOCK1, TRIM66, FBXL4, ZNF611, RP11-793H13.12, UBR2, NCOA2, RPS27P1, ZNF440, MBD5, RPL9P30, ZNF83, PATJ, RP11-56B16.1, MECOM, SORL1, ANKRD50, ZNF33B, MON2, ZNF708,
GTF2I, PRDM2, RP11-507K12.1, ZNF552, SZT2, PSMD10P1, RP1-95L4.2, SPATA31G1, PAN3, ATF7IP, TMEM63A, KRR1P1, ARHGAP32, RNF213, MLH3, ZNF33BP1, BNIP3P39, RP11-108A14.2, MPPED2, ATAD2B, OXR1, MARK3P1, CTD-2062A1.2, ADGB, SPDYE10,
ZNF562, SLC24A1, TBX3, BNIP3P10, SERINC5, PGAP1, ARL4AP1, MINDY2, TRIM4, AHR, AFF4, WASH5P, BPTF, SHANK2, RP11-162G10.1, POC1B, RPS20P31, RP11-354B3.1, RPL18P10, EP300, IGF1R, RAPH1, DDX3P1, NPIPB5, ITSN2,
ZNF33A, SMG1P3, SOS2, ZNF69, TRIM38, B4GALNT2, OGT, ARFGEF3, PCMTD1, ZNF320, AC006461.2, CENPUP2, CROT, DENND2D, SYTL4, ZNF662, HLA-DQA1, PBX1, ENTPD3, RP11-177N22.2, POLR2J2, TCP11L2, SIDT1, SMAD3, ZNF407,
CYP3A5, AC024560.3, ZKSCAN1, ZDHHC21, HSD17B2, ANKMY1, TRAK1, ZNF836, KANSL1, ST3GAL5, REV1, PTK2, AC007000.10, MAST4, ATP8B1, BNIP3P16, RNF111, NPIPB4, TMPRSS4, RP11-829H16.5, POU5F2, RFX7, RP11-8L18.3, KRTAP5-7, USP3,
AC003989.4, RCOR3, IKBKB, RP11-454F8.2, TEP1, BRWD1P3, ZNF280D, CYP19A1, ICA1, FNTA, PFN1P2, TRIP11, STK32A, VWA8, AKAP9, NAIP, DENND4A, USP15, CTD-2381F24.1, RPL37P1, RP11-340C20.3, AKAP13, CYP4Z2P, RP11-17E4.1, RNF113B,
ZNF700, SGPL1, ZNF561, RP11-474D14.2, MLLT10, CFLAR, SETD2, HMBOX1, TFPI, GS1-124K5.2, RALGAPA1, COX6CP18, CCNT2, TC2N, ERCC6, AP004289.2, RP1-168P16.3, ZZEF1, NIPAL2, BMP2KL, TAF1, ARHGEF12, RP11-705C15.2, MAML2, SP1
